# Polydactyly of a triphalangeal thumb

Organism: Homo sapiens
Source: Orphanet rare diseases and associated genes

Polydactyly of a triphalangeal thumb or PPD2 is a form of preaxial polydactyly of fingers, a limb malformation syndrome, that is characterized by the presence of a usually opposable triphalangeal thumb with or without additional duplication of one or more skeletal components of the thumb. The thumb appearance can differ widely in shape (wedge to rectangular) or it can be deviated in the radio-ulnar plane (clinodactyly). PPD2 is also associated with systemic syndromes, including Holt-Oram syndrome and Fanconi anemia.

Associated genes (2):
- LMBR1 (limb development membrane protein 1): disease-causing germline mutation(s), PMID:26394607
- SHH (sonic hedgehog signaling molecule): disease-causing germline mutation(s), PMID:26394607

Identifier: ORPHA:93336
Parent terms: is a Non-syndromic preaxial polydactyly
